# Hermansky-Pudlak syndrome 6

Organism: Homo sapiens
Source: Alliance of Genome Resources disease annotations
Evidence codes: IAGP association of genotype and phenotype; IEA electronic annotation

A Hermansky-Pudlak syndrome that has material basis in homozygous or compound heterozygous mutation in the HPS6 gene on chromosome 10q24.

Associated genes (1):
- HPS6 (HPS6 biogenesis of lysosomal organelles complex 2 subunit 3): implicated, IAGP | implicated via orthology, IEA based on Hps6 (Mmu)

Identifier: DOID:0060544
Synonyms: HPS6; HPS6-RELATED CONDITION; HPS6-RELATED DISORDERS
Parent terms: is a Hermansky-Pudlak syndrome
